Renal Glomerular Immunoglobulin Deposits MP:0020519
Mus musculus, Enrichr library MGI Mammalian Phenotype Level 4 2024

Set type: genes associated with a phenotype
Resource: http://www.informatics.jax.org/

Genes (31):
Abca1 Apcs Bcl2l11 Cd72 Cfh Clu Cyp19a1 Dtx1 E2f2 Esr1 Fas Fen1 Gadd45b Ikzf3 Lat Lepr Lyn Man2a1 Ncf2 Pkn1 Pld4 Prkcd Scarf1 Sirt1 Tank
Tlr7 Tlr8 Tnfrsf13b Tns2 Trex1 Was
